Organism: Homo sapiens
Source: GeneSigDB
Tissue: Colon
Study organism: Human
Platform: affy_U133Plus2
Source paper: PMID 19356222, SuppTable11

Genes (22):
TMEM71 C5AR1 SELE AQP9 NCF2 S100A8 REG1B TNFAIP6 TREM1 FCGR3B LYZ MNDA CXCL6 KLK11 BCL2A1 EGF PROK2 IL1B G0S2 HCAR3 S100A12 REG1A

Signature: Colon_Daemen09_37genes_25Genes12Proteins
SuppTable 1 WHEELER: 25 genes and 12 proteins selected by MPT1 1 M=microarray data; P=proteomics data; 2 number of occurrences of the gene/protein in the 36 LOO iterations; 3 up/down-regulation in the good responders w.r.t. moderate or poor responders
